Compound: PD008444
Species: Homo sapiens
Database: Probes & Drugs

Targets (5):
- MAPK12 (mitogen-activated protein kinase 12): biochemical pActivity 9.96
- MAPK14 (mitogen-activated protein kinase 14): biochemical pActivity 9.96
- MAPK9 (mitogen-activated protein kinase 9): biochemical pActivity 5.99
- MAPK11 (mitogen-activated protein kinase 11): biochemical pActivity 9.96
- MAPK13 (mitogen-activated protein kinase 13): biochemical pActivity 9.96
